Organism: Rattus norvegicus
Source: miEAA, GO Annotations indirect mature

microRNAs (1):
rno-miR-30c-1-3p

microRNA set: phosphatidylinositol phosphate biosynthetic process (GO:0046854)
